AGL15 binding targets
Arabidopsis thaliana, Plant Cistrome DAP-seq (O'Malley et al. 2016)

Family: MADS
Product: AGAMOUS-like 15
GEO sample: GSM1925395
Assay: DAP-seq on native, methylated leaf genomic DNA
Peaks: 2257
Target rule: peak summit from 1,000 bp upstream to 200 bp downstream of the gene start

Genes with a peak near their start (800):
4CL1, A/N-InvA, AAE7, ABCA11, ABCA12, ABCB15, ABCE1, ABCG1, ABIL3, ACA1, ACAT2, ADK1, ADR1-L1, AER, AGL15, AGL18, AGL19, AGL21, AGL30, AGL38, AGL55, AGL82, AGL86, AGL94, AGL97,
AGL99, AGO3, AGO5, AIL7, AIR1, ALC, ALDH10A8, AO4, AP1, AP3, APG8A, APT4, ARF3, ASA1, ASB1, ASP1, ASPGB1, AT1G01540, AT1G05030, AT1G05390, AT1G05575, AT1G05950, AT1G05960, AT1G07160, AT1G07170,
AT1G07702, AT1G09026, AT1G09550, AT1G09600, AT1G10740, AT1G10745, AT1G10980, AT1G11070, AT1G11700, AT1G12460, AT1G13380, AT1G14010, AT1G14020, AT1G14180, AT1G14210, AT1G14450, AT1G14455, AT1G14600, AT1G14810, AT1G15230, AT1G15757, AT1G15760, AT1G16430, AT1G17670, AT1G17744,
AT1G17850, AT1G17860, AT1G18680, AT1G19010, AT1G21670, AT1G22180, AT1G22460, AT1G22882, AT1G23130, AT1G23700, AT1G26200, AT1G26610, AT1G27040, AT1G27300, AT1G28180, AT1G29800, AT1G31670, AT1G31760, AT1G32600, AT1G32740, AT1G33470, AT1G34200, AT1G35430, AT1G36675, AT1G36940,
AT1G42440, AT1G43690, AT1G43765, AT1G44010, AT1G44770, AT1G45229, AT1G45242, AT1G45246, AT1G45688, AT1G47330, AT1G48200, AT1G48220, AT1G49475, AT1G50450, AT1G50659, AT1G50760, AT1G51090, AT1G51290, AT1G53030, AT1G53035, AT1G53100, AT1G53110, AT1G53250, AT1G53935, AT1G54320,
AT1G54890, AT1G55550, AT1G56140, AT1G56385, AT1G56555, AT1G56660, AT1G58420, AT1G60760, AT1G63535, AT1G63540, AT1G63560, AT1G64625, AT1G64870, AT1G66330, AT1G66360, AT1G67720, AT1G67855, AT1G68570, AT1G68600, AT1G69252, AT1G69523, AT1G70400, AT1G71070, AT1G71140, AT1G71691,
AT1G71910, AT1G72410, AT1G73390, AT1G74140, AT1G75760, AT1G77525, AT1G77530, AT1G77660, AT1G78995, AT1G79020, AT2G01023, AT2G01090, AT2G01160, AT2G01913, AT2G03040, AT2G03913, AT2G04039, AT2G05915, AT2G07120, AT2G07739, AT2G07764, AT2G10260, AT2G10537, AT2G14860, AT2G15010,
AT2G15590, AT2G16870, AT2G17540, AT2G17830, AT2G18100, AT2G19220, AT2G19460, AT2G21180, AT2G21187, AT2G21260, AT2G22760, AT2G22960, AT2G23370, AT2G23680, AT2G24360, AT2G24513, AT2G25320, AT2G25565, AT2G26135, AT2G26940, AT2G28060, AT2G28085, AT2G28200, AT2G29290, AT2G29970,
AT2G30960, AT2G31040, AT2G31050, AT2G31480, AT2G31725, AT2G32110, AT2G32295, AT2G32600, AT2G33051, AT2G33509, AT2G33520, AT2G33655, AT2G34050, AT2G35612, AT2G35730, AT2G35859, AT2G37070, AT2G39640, AT2G40310, AT2G40560, AT2G40570, AT2G41451, AT2G42730, AT2G43490, AT2G43930,
AT2G44130, AT2G45500, AT2G45540, AT2G46000, AT2G46360, AT2G46995, AT2G47485, AT3G01350, AT3G01810, AT3G02120, AT3G02300, AT3G03776, AT3G04050, AT3G04820, AT3G04860, AT3G05500, AT3G05610, AT3G05640, AT3G05727, AT3G06000, AT3G06019, AT3G06440, AT3G06470, AT3G07565, AT3G08660,
AT3G09620, AT3G09990, AT3G10040, AT3G10195, AT3G10200, AT3G10770, AT3G10780, AT3G11250, AT3G11740, AT3G11850, AT3G13140, AT3G13180, AT3G13190, AT3G13275, AT3G13277, AT3G13650, AT3G13800, AT3G14220, AT3G14475, AT3G14480, AT3G14860, AT3G15604, AT3G15610, AT3G18330, AT3G19540,
AT3G20015, AT3G20260, AT3G20270, AT3G20620, AT3G21330, AT3G21690, AT3G22040, AT3G22180, AT3G22275, AT3G22540, AT3G23145, AT3G23270, AT3G23650, AT3G23760, AT3G23770, AT3G24020, AT3G24200, AT3G24640, AT3G25577, AT3G25727, AT3G26800, AT3G28680, AT3G30345, AT3G43120, AT3G43660,
AT3G43990, AT3G44755, AT3G44810, AT3G45210, AT3G45673, AT3G45810, AT3G45950, AT3G45955, AT3G45990, AT3G46280, AT3G46680, AT3G47800, AT3G48460, AT3G49420, AT3G49790, AT3G49796, AT3G50210, AT3G50337, AT3G50880, AT3G51090, AT3G52320, AT3G53170, AT3G53235, AT3G54520, AT3G54880,
AT3G55254, AT3G55840, AT3G56520, AT3G57280, AT3G57680, AT3G57790, AT3G57880, AT3G58380, AT3G58690, AT3G58950, AT3G59250, AT3G59260, AT3G60150, AT3G61660, AT3G62570, AT3G62920, AT4G00840, AT4G01170, AT4G02180, AT4G02420, AT4G02480, AT4G03020, AT4G03630, AT4G04925, AT4G05340,
AT4G05370, AT4G06598, AT4G08039, AT4G08263, AT4G08520, AT4G08570, AT4G08800, AT4G09100, AT4G09950, AT4G10430, AT4G10490, AT4G10530, AT4G11810, AT4G11950, AT4G13620, AT4G14720, AT4G16451, AT4G17100, AT4G17616, AT4G17713, AT4G17840, AT4G19006, AT4G19450, AT4G19570, AT4G19950,
AT4G20150, AT4G20160, AT4G21870, AT4G21880, AT4G23870, AT4G25390, AT4G25845, AT4G26030, AT4G26120, AT4G29930, AT4G30020, AT4G30830, AT4G31040, AT4G31180, AT4G32790, AT4G33625, AT4G34790, AT4G35837, AT4G35840, AT4G36195, AT4G37210, AT4G38250, AT4G39040, AT4G40011, AT5G01860,
AT5G03020, AT5G03140, AT5G03285, AT5G03700, AT5G03980, AT5G03990, AT5G03995, AT5G04700, AT5G05030, AT5G05130, AT5G05550, AT5G05720, AT5G05750, AT5G05900, AT5G06060, AT5G06730, AT5G07090, AT5G07330, AT5G07380, AT5G08505, AT5G08510, AT5G08770, AT5G08780, AT5G09430, AT5G09490,
AT5G10020, AT5G10950, AT5G11140, AT5G11220, AT5G11900, AT5G12060, AT5G13340, AT5G13350, AT5G14510, AT5G15000, AT5G15022, AT5G15050, AT5G16140, AT5G17160, AT5G17980, AT5G18320, AT5G19250, AT5G20120, AT5G20160, AT5G20580, AT5G21280, AT5G22660, AT5G22700, AT5G23460, AT5G23750,
AT5G24000, AT5G24710, AT5G24750, AT5G25580, AT5G26050, AT5G26080, AT5G27690, AT5G28052, AT5G33280, AT5G35090, AT5G35540, AT5G35580, AT5G35698, AT5G37250, AT5G37473, AT5G38565, AT5G39970, AT5G40660, AT5G40670, AT5G41320, AT5G43535, AT5G43540, AT5G44290, AT5G44345, AT5G44910,
AT5G45000, AT5G45950, AT5G46040, AT5G46295, AT5G46300, AT5G47430, AT5G49260, AT5G49960, AT5G50030, AT5G51110, AT5G51250, AT5G51890, AT5G52150, AT5G52480, AT5G52490, AT5G53020, AT5G53220, AT5G53440, AT5G53610, AT5G53930, AT5G55100, AT5G55670, AT5G56100, AT5G56370, AT5G57200,
AT5G57400, AT5G57567, AT5G58370, AT5G58900, AT5G58920, AT5G60710, AT5G61750, AT5G64030, AT5G64780, AT5G64790, AT5G65207, AT5G65580, AT5G65910, AT5G66370, ATB' BETA, ATCES1, ATCHX1, ATE1, ATFP8, ATG18C, ATSBT5.2, B160, BBM, BBX13, BG1,
BGLU44, bHLH38, BLH1, BOB1, BOP2, BRM, BSK1, BZIP49, CAM3, CARB, CAT3, CBSX3, CCR1, CDC20.2, cdc2cAt, CESA4, CIL, CIP8, CKL2, CLF, CLPB3, CLS, CNGC3, CPK24, CPL3,
CRF11, CRK10, CRK23, CSA1, CSLC5, CSLD6, CSTF64, CWLP, CYP705A18, CYP706A5, CYP710A3, CYP71A15, CYP71B5, CYP72A9, CYP76C3, CYP81D5, CYP94B1, CYSD1, DAD1, DAR3, DEG3, DET2, DPD1, DTA2, DTX35,
ECT6, EDA2, EDA31, EGL3, EIN4, emb1507, emb2394, EMB2771, EMB93, EMS1, ENODL22, ESP3, EX1, FAAH, FER, FER4, FHY3, FIE, FP6, FSD2, GATL2, GAUT10, GAUT13, GDPD2, GH9B15,
GL3, GLR3.4, GPK1, GPP1, GRP2B, GSK1, HA1, HA11, HAC5, HB22, HBP5, HCF164, HDA08, HEC1, HESO1, HOL2, HR1, HSP18.2, HSP81-3, Hsp81.4, HST, HWS, IBR3, IDD12, ING1,
IPT2, IQD25, JAL31, JAZ4, KCR1, KUP10, KUP3, LAC16, LACS6, LBD33, LBD35, LCR2, LCR31, LCR37, LCR41, LEC1, LEJ2, LIP1, LPA19, LPP3, MAPR4, MC8, MEA, MEE3, MEF29,
MIR156d, MIR166g, MIR168b, MIR169j, MIR390a, MIR843, MKS1, MLO5, mMDH1, MORF3, MTM2, MUB1, MUB6, MYB110, MYB121, MYB14, MYB57, MYB86, MYR1, NAC014, NAC067, NAC083, NAP12, NCS1, Nek7,
NF-YA4, NF-YB5, NF-YC6, NHX6, NPH4, NRAMP5, NRAMP6, NRPB5, NRPB6B, NRT1:2, OHP2, ORA47, ORG1, ORP4B, OST1, PAM68, PAP2, PAP3, PDK, PER4, PERK14, PES1, PEX13, PFK1, PGLCT,
PGR3, PGSIP8, PHOT1, PHYA, PHYE, PIS2, PLPB, PP2-A7, PRS2, PSAT1, PSKR2, PUM3, PUM4, PUM9, QS, RAD54, RAP2.4, RBCS1A, RBP47A, RD26, RHD1, RHD4, RLP55, RPL16A, RPS6,
RPT1A, RR18, RR20, RS40, RWP1, SAP10, SAT32, SAUR21, SBP3, SCL14, scpl20, scpl38, SDH2-1, SDP6, SHP2, SIGC, SK10, SLP2, SMAP1, SNRK2.10, SNRK2.3, SNRK2.7, SNZ, SOB3, SOT7,
SPA1, SPX1, SRF3, SRG3, SRO4, SSL2, ST4C, SUP, SUS1, SUT4, SVB, SWC2, SWEET4, SWI3B, TAP38, TBL14, TBL5, TCP4, TCP5, TGG1, TOC132, TPS11, TRFL8, TSO2, TT16,
TTN7, TUA6, TUB4, TUBG1, UBP22, UBQ9, UFD1, UGT73B3, UMAMIT31, UMAMIT6, UNE2, UTR2, VDD, VEL3, VTE5, WAK5, WOX13, WRKY2, WRKY25, WRKY29, XXT4, XYL4, YUC2, ZFP3, ZIP2
